Organism: Mus musculus
Source: MSigDB 2026.2.Mm, Mammalian Phenotype Ontology

Members (50):
Arl6 Atp11a Bmp7 Ccn2 Col11a1 Crim1 Csgalnact1 Dlx5 Dlx6 Dph1 Ece1 Edn1 Ednra Egfr Fgf9 Fgfr2 Fgfr3 Flvcr1 Foxc1 Foxc2 Foxi3 Fuz Gas2l2 Gata3 Gsc
Hapln1 Hoxa2 Impa1 Memo1 Mmp14 Morc2a Otx2 Pfas Pgap1 Pign Pitx1 Pitx2 Pkd1 Prdm16 Prrx1 Psph Ror2 Rspo2 Sh3pxd2a Six1 Smad2 Sox9 Tmem107 Trps1 Zeb1

Set: MP_ABNORMAL_CRANIAL_CARTILAGE_MORPHOLOGY
any structural anomaly of any cartilage element that is part of the cranial skeleton
Exact source: MP:0030464
